Gene list: Congenital Heart Block
Species: Homo sapiens
Database: Harmonizome dataset DisGeNET Gene-Disease Associations
Description: OMIM mapping confirmed by DO. [SN]. (Human Disease Ontology, DOID_990)
Link: https://www.disgenet.org/browser/0/1/0/C0149530
Set type: disease
Association: gene-disease associations curated from genetic association studies
Measurement: genetic association by data aggregation from genome-wide association and other genetic association studies

Genes (20):
- ARFGEF1 (ARF guanine nucleotide exchange factor 1)
- ARID2 (AT-rich interaction domain 2)
- CALR (calreticulin)
- CUX1 (cut like homeobox 1)
- ERV3-1 (endogenous retrovirus group 3 member 1, envelope)
- HLA-DQA1 (major histocompatibility complex, class II, DQ alpha 1)
- HLA-DRB1 (major histocompatibility complex, class II, DR beta 1)
- HTR4 (5-hydroxytryptamine receptor 4)
- IFNA1 (interferon alpha 1)
- IFNA13 (interferon alpha 13)
- PLG (plasminogen)
- RBM45 (RNA binding motif protein 45)
- RO60 (Ro60, Y RNA binding protein)
- SIGLEC1 (sialic acid binding Ig like lectin 1)
- SNRNP70 (small nuclear ribonucleoprotein U1 subunit 70)
- SPTAN1 (spectrin alpha, non-erythrocytic 1)
- SSB (small RNA binding exonuclease protection factor La)
- TGFB1 (transforming growth factor beta 1)
- TNF (tumor necrosis factor)
- TRIM21 (tripartite motif containing 21)
